Organism: Mus musculus
Source: Alliance of Genome Resources disease annotations
Evidence codes: IEA electronic annotation

Associated genes (1):
- Hid1 (HID1 domain containing): implicated via orthology, IEA based on HID1 (Hsa)

Disease: developmental and epileptic encephalopathy 105
A developmental and epileptic encephalopathy characterized by onset of seizures and pituitary insufficiency in the first weeks or months of life with profoundly impaired development that has material basis in homozygous or compound heterozygous mutation in the HID1 gene on chromosome 17q25.
Identifier: DOID:0070391
Synonyms: DEE105; Developmental and Epileptic Encephalopathy 105 with Hypopituitarism; early infantile epileptic encephalopathy 105
Parent terms: is a autosomal recessive disease; is a developmental and epileptic encephalopathy; is a hypopituitarism
